# Parenteral nutrition associated liver disease

Organism: Homo sapiens
Source: DisGeNET, all sources
Class: Disease or Syndrome

Score below 0.1, mostly text-mined (6):
- IL1A (interleukin 1 alpha)
- IL1B (interleukin 1 beta)
- ABCB4 (ATP binding cassette subfamily B member 4)
- PON1 (paraoxonase 1)
- TNF (tumor necrosis factor)
- XPR1 (xenotropic and polytropic retrovirus receptor 1)

UMLS: C3665858
